Organism: Xenopus tropicalis
Source: Gene Ontology annotations
Aspect: biological process
Evidence codes: IBA biological aspect of ancestor; IEA electronic annotation

Genes annotated directly (1):
- wdfy4 (WDFY family member 4): involved in, IBA

Genes annotated directly: acts upstream of or within, IEA (6):
- mhc2-dma (major histocompatibility complex, class II, DM alpha)
- mhc2-dcb (major histocompatibility complex, class II, DC beta)
- cd74 (CD74 molecule)
- mhc2-dab (major histocompatibility complex, class II, DA beta)
- mhc2-daa (major histocompatibility complex, class II, DA alpha)
- mhc2-dmb (major histocompatibility complex, class II, DM beta)

Further genes annotated to more specific terms (9):
- ctse (cathepsin E)
- LOC105948244
- LOC108645255 (tyrosine-protein phosphatase non-receptor type substrate 1)
- LOC116406716 (transporter 2, ATP binding cassette subfamily B member)
- marchf1 (membrane associated ring-CH-type finger 1)
- marchf8 (membrane associated ring-CH-type finger 8)
- mfsd6 (major facilitator superfamily domain containing 6)
- tap2 (transporter 2, ATP-binding cassette, sub-family B (MDR/TAP))
- tapbpl (TAP binding protein like)

GO term: antigen processing and presentation
The process in which an antigen-presenting cell expresses antigen (peptide or lipid) on its cell surface in association with an MHC protein complex.
Identifier: GO:0019882
Synonyms: antigen presentation; antigen processing
Parent terms: is a immune system process
Child terms with annotated genes: antigen processing and presentation of peptide or polysaccharide antigen via MHC class II (9); antigen processing and presentation of endogenous antigen (2); antigen processing and presentation of exogenous antigen (8); antigen processing and presentation of peptide antigen (13)
